MP:0000154 rib fusion
Mus musculus, Enrichr library MGI Mammalian Phenotype 2017

Set type: genes associated with a phenotype

Genes (65):
Acvr2b Axin1 Bmp7 Cdx1 Cyp26a1 Deaf1 Dlk1 Dll3 Dmrt2 Dvl2 Eya1 Fgfr1 Flnb Gnai3 Gsc Hes7 Hoxa5 Hoxb Hoxb7 Hoxb8 Hoxb9 Kat2a Kif7 Kmt2a Lfng
Lrp6 Mbtd1 Mdfi Meox1 Mesp2 Mks1 Myf6 Ndc1 Nrarp Pcgf2 Pdgfra Pds5b Phc2 Pnn Pofut1 Psen1 Ptk7 Rarg Ripply2 Ror2 Rpl38 Scube3 Sema3a Six1 Slc29a1
Smarcad1 Ssbp3 T Tbx18 Tbx6 Tcf15 Tgfb2 Tgfbr3 Traf4 Ttc21b Uncx Vangl2 Wdr19 Wnt5a Zeb1
